Organism: Homo sapiens
Source: GenCC gene-disease validity submissions

Genes (1):
- AGBL1 (AGBL carboxypeptidase 1): limited (autosomal dominant, G2P) PMID:24094747; limited (autosomal dominant, PanelApp Australia) PMID:24094747 PMID:31555324

Disease: corneal dystrophy, Fuchs endothelial, 8
Identifier: MONDO:0014228
